Sjogren's syndrome
Danio rerio, Alliance of Genome Resources disease annotations

An autoimmune disease that involves attack of immune cells which destroy the exocrine glands that produce tears and saliva.

Identifier: DOID:12894
Synonyms: Sicca Syndrome; Sjogren Syndrome; Sjögren syndrome; xerodermosteosis
Parent terms: is a autoimmune disease of exocrine system; is a dry eye syndrome; is a rheumatoid arthritis; is a Xerostomia
Evidence codes: IEA electronic annotation

Associated genes (91):
- aire (autoimmune regulator): implicated via orthology, IEA based on Aire (Mmu)
- apcs (amyloid P component, serum): marker via orthology, IEA based on CRP (Hsa)
- apoea (apolipoprotein Ea): implicated via orthology, IEA based on APOE (Hsa)
- apoeb (apolipoprotein Eb): implicated via orthology, IEA based on APOE (Hsa)
- bdnf (brain derived neurotrophic factor): marker via orthology, IEA based on BDNF (Hsa)
- ca2 (carbonic anhydrase 2): implicated via orthology, IEA based on CA2 (Hsa)
- cahz (carbonic anhydrase): implicated via orthology, IEA based on CA1 (Hsa), CA2 (Hsa)
- cast (calpastatin): implicated via orthology, IEA based on CAST (Hsa)
- ccr11.1 (chemokine (C-C motif) receptor 11.1): implicated via orthology, IEA based on CCR5 (Hsa)
- ccr2 (C-C motif chemokine receptor 2): implicated via orthology, IEA based on CCR5 (Hsa)
- ccr7 (C-C motif chemokine receptor 7): implicated via orthology, IEA based on Ccr7 (Mmu)
- cd28 (CD28 molecule): marker via orthology, IEA based on CTLA4 (Hsa) | implicated via orthology, IEA based on CTLA4 (Hsa)
- cd40lg (CD40 ligand): marker via orthology, IEA based on CD40LG (Hsa)
- crp3 (C-reactive protein 3): marker via orthology, IEA based on CRP (Hsa)
- crp4 (C-reactive protein 4): marker via orthology, IEA based on CRP (Hsa)
- crp5 (c-reactive protein, pentraxin-related 5): marker via orthology, IEA based on CRP (Hsa)
- crp6 (C-reactive protein 6): marker via orthology, IEA based on CRP (Hsa)
- crp7 (C-reactive protein 7): marker via orthology, IEA based on CRP (Hsa)
- cyp19a1a (cytochrome P450 family 19 subfamily A member 1a): implicated via orthology, IEA based on Cyp19a1 (Mmu)
- cyp19a1b (cytochrome P450 family 19 subfamily A member 1b): implicated via orthology, IEA based on Cyp19a1 (Mmu)
- cyp1a (cytochrome P450, family 1, subfamily A): implicated via orthology, IEA based on CYP1A1 (Hsa)
- e2f1 (E2F transcription factor 1): implicated via orthology, IEA based on E2f1 (Mmu)
- eslec (eosinophil lineage-specific marker): marker via orthology, IEA based on REG1A (Hsa)
- fas (Fas cell surface death receptor): marker via orthology, IEA based on FAS (Hsa) | implicated via orthology, IEA based on Fas (Mmu)
- gdnfa (glial cell derived neurotrophic factor a): marker via orthology, IEA based on GDNF (Hsa)
- gdnfb (glial cell derived neurotrophic factor b): marker via orthology, IEA based on GDNF (Hsa)
- hmox1a (heme oxygenase 1a): marker via orthology, IEA based on Hmox1 (Rno)
- hnrnph1 (heterogeneous nuclear ribonucleoprotein H1): implicated via orthology, IEA based on HNRNPH1 (Hsa)
- hnrnph1l (heterogeneous nuclear ribonucleoprotein H1, like): implicated via orthology, IEA based on HNRNPH1 (Hsa)
- icam3 (intercellular adhesion molecule 3): marker via orthology, IEA based on ICAM1 (Hsa)
- id3 (inhibitor of DNA binding 3): implicated via orthology, IEA based on Id3 (Mmu)
- ifng1 (interferon gamma 1): marker via orthology, IEA based on IFNG (Hsa)
- ifng1r (interferon gamma related): marker via orthology, IEA based on IFNG (Hsa)
- il10 (interleukin 10): implicated via orthology, IEA based on IL10 (Hsa)
- il13 (interleukin 13): marker via orthology, IEA based on IL13 (Hsa)
- il1fma (interleukin-1 family member A): marker via orthology, IEA based on IL1RN (Hsa)
- il23r (interleukin 23 receptor): marker via orthology, IEA based on IL23R (Hsa)
- il4 (interleukin 4): implicated via orthology, IEA based on Il4 (Mmu)
- il6 (interleukin 6 (interferon, beta 2)): implicated via orthology, IEA based on IL6 (Hsa) | marker via orthology, IEA based on IL6 (Hsa)
- lectin (lectin): marker via orthology, IEA based on REG1A (Hsa)
- lta (lymphotoxin alpha (TNF superfamily, member 1)): marker via orthology, IEA based on LTA (Hsa) | implicated via orthology, IEA based on LTA (Hsa)
- map3k14a (mitogen-activated protein kinase kinase kinase 14a): implicated via orthology, IEA based on Map3k14 (Mmu)
- mhc2d8.45b1 (major histocompatibility complex class II d8.45b1): implicated via orthology, IEA based on HLA-DQB1 (Hsa), HLA-DRB1 (Hsa); IEA based on HLA-DQB1 (Hsa)
- mhc2daa (major histocompatibility complex class II DAA gene): implicated via orthology, IEA based on HLA-DQA1 (Hsa)
- mhc2dab (major histocompatibility complex class II DAB gene): implicated via orthology, IEA based on HLA-DQB1 (Hsa), HLA-DRB1 (Hsa); IEA based on HLA-DQB1 (Hsa)
- mhc2dbb (major histocompatibility complex class II DBB gene): implicated via orthology, IEA based on HLA-DQB1 (Hsa), HLA-DRB1 (Hsa); IEA based on HLA-DQB1 (Hsa)
- mhc2dcb (major histocompatibility complex class II DCB gene): implicated via orthology, IEA based on HLA-DQB1 (Hsa), HLA-DRB1 (Hsa); IEA based on HLA-DQB1 (Hsa)
- mhc2dga (major histocompatibility complex class II DGA gene): implicated via orthology, IEA based on HLA-DQA1 (Hsa)
- mhc2dgb (major histocompatibility complex class II DGB gene): implicated via orthology, IEA based on HLA-DQB1 (Hsa); IEA based on HLA-DQB1 (Hsa), HLA-DRB1 (Hsa)
- mmp30 (matrix metallopeptidase 30): marker via orthology, IEA based on MMP3 (Hsa)
- mmp9 (matrix metallopeptidase 9): marker via orthology, IEA based on MMP9 (Hsa)
- muc5d (mucin 5d): marker via orthology, IEA based on MUC5AC (Hsa)
- nefla (neurofilament light chain a): marker via orthology, IEA based on NEFL (Hsa)
- neflb (neurofilament light chain b): marker via orthology, IEA based on NEFL (Hsa)
- nfkbiaa (nuclear factor of kappa light polypeptide gene enhancer in B-cells inhibitor, alpha a): implicated via orthology, IEA based on Nfkbia (Mmu)
- nfkbiab (nuclear factor of kappa light polypeptide gene enhancer in B-cells inhibitor, alpha b): implicated via orthology, IEA based on Nfkbia (Mmu)
- pon1 (paraoxonase 1): marker via orthology, IEA based on PON1 (Hsa)
- ptpn22 (protein tyrosine phosphatase non-receptor type 22): implicated via orthology, IEA based on PTPN22 (Hsa)
- rorc (RAR-related orphan receptor C): implicated via orthology, IEA based on Rorc (Mmu)
- rorca (RAR-related orphan receptor C a): implicated via orthology, IEA based on Rorc (Mmu)
- rorcb (RAR-related orphan receptor C b): implicated via orthology, IEA based on Rorc (Mmu)
- satb1a (SATB homeobox 1a): implicated via orthology, IEA based on Satb1 (Mmu)
- satb1b (SATB homeobox 1b): implicated via orthology, IEA based on Satb1 (Mmu)
- sele (selectin E): marker via orthology, IEA based on SELP (Hsa)
- selp (selectin P): marker via orthology, IEA based on SELP (Hsa)
- si:busm1-194e12.8 (si:busm1-194e12.8): implicated via orthology, IEA based on HLA-DQA1 (Hsa)
- si:ch211-125e6.11 (si:ch211-125e6.11): marker via orthology, IEA based on REG1A (Hsa)
- si:ch211-125e6.14 (si:ch211-125e6.14): marker via orthology, IEA based on REG1A (Hsa)
- si:ch211-125e6.5 (si:ch211-125e6.5): marker via orthology, IEA based on REG1A (Hsa)
- si:dkey-241l7.2 (si:dkey-241l7.2): marker via orthology, IEA based on REG1A (Hsa)
- si:dkey-241l7.3 (si:dkey-241l7.3): marker via orthology, IEA based on REG1A (Hsa)
- si:dkey-241l7.4 (si:dkey-241l7.4): marker via orthology, IEA based on REG1A (Hsa)
- si:dkey-241l7.5 (si:dkey-241l7.5): marker via orthology, IEA based on REG1A (Hsa)
- si:dkey-241l7.6 (si:dkey-241l7.6): marker via orthology, IEA based on REG1A (Hsa)
- st14a (ST14 transmembrane serine protease matriptase a): implicated via orthology, IEA based on St14 (Mmu)
- st14b (ST14 transmembrane serine protease matriptase b): implicated via orthology, IEA based on St14 (Mmu)
- stat4 (signal transducer and activator of transcription 4): implicated via orthology, IEA based on STAT4 (Hsa)
- tgfb1a (transforming growth factor, beta 1a): implicated via orthology, IEA based on Tgfb1 (Mmu)
- tgfb1b (transforming growth factor, beta 1b): implicated via orthology, IEA based on Tgfb1 (Mmu)
- thbs1a (thrombospondin 1a): implicated via orthology, IEA based on Thbs1 (Mmu)
- thbs1b (thrombospondin 1b): implicated via orthology, IEA based on Thbs1 (Mmu)
- tnfa (tumor necrosis factor a (TNF superfamily, member 2)): implicated via orthology, IEA based on LTA (Hsa); IEA based on LTA (Hsa), TNF (Hsa) | marker via orthology, IEA based on LTA (Hsa), Tnf (Rno)
- tnfb (tumor necrosis factor b (TNF superfamily, member 2)): implicated via orthology, IEA based on LTA (Hsa), TNF (Hsa); IEA based on LTA (Hsa) | marker via orthology, IEA based on LTA (Hsa)
- tnfsf13b (TNF superfamily member 13b): implicated via orthology, IEA based on Tnfsf13b (Mmu)
- traf3ip2a (TRAF3 interacting protein 2a): implicated via orthology, IEA based on Traf3ip2 (Mmu)
- traf3ip2b (TRAF3 interacting protein 2b): implicated via orthology, IEA based on Traf3ip2 (Mmu)
- txlna (taxilin alpha): implicated via orthology, IEA based on TXLNA (Hsa)
- vim (vimentin): implicated via orthology, IEA based on VIM (Hsa)
- viml (vimentin like): implicated via orthology, IEA based on VIM (Hsa)
- zgc:123107 (zgc:123107): implicated via orthology, IEA based on HLA-DQA1 (Hsa)
- zgc:172053 (zgc:172053): marker via orthology, IEA based on REG1A (Hsa)
